Transcription factor: Elk1 (ETS transcription factor ELK1)
Species: Mus musculus
Database: TFLink, small- and large-scale evidence

Targets (834):
Camk2d, Abca1, Topbp1, Cypt2, Hsd11b1, Abca2, Ctsw, Cdc42bpa, Ighv1-26, Ift140, Lrrc8d, Pramel12, Hlcs, Pgk2, Gprc5d, Prx, Sptbn4, 3110070M22Rik, Cd86, Myh7b, Nlrp4c, Or5t17, Rxfp1, Mt-Cyb, Gls2,
Slu7, Mtco1, Cnot9, Tdrkh, Carm1, Mideas, Polr1b, Orc4, Hepacam2, Or7e174, Gm29094, Ankra2, Nlgn3, Add1, Lxn, Enox1, Mtfr1, Mtco2, Cstf1, Tas2r13, Tns3, Pxn, Phrf1, Ube2j2, Hoga1,
Gm10719, Bhlhe23, AA986860, Myoc, Trmt6, Nup88, Lrrc45, Ergic1, Slc25a40, Fos, Mgam, Lhx1, Stab2, Etd, Cyb5r1, Smarcd2, Fnbp4, Tada3, Tas1r1, Ssbp3, Rars1, Or1f12, Ct45a, Kcnk3, Ltf,
Spata7, Kat6b, Pard6a, Amer1, Calr3, Fbxo46, Mtx1, Sez6, Bst2, Or10ak11, Fanci, Agbl5, Ei24, Sec16b, Glis1, Tbp, Kctd5, Fndc1, Itpripl2, Cib4, Agr2, Wdr17, Ak9, Eddm13, B3glct,
Zfp27, Vps50, Ighv6-4, Ighv12-3, Washc3, Vps16, Lce6a, Egfem1, Akt1, Dglucy, Mrpl22, Hyal5, Cmas, Nme8, Piwil4, Ppil6, Kyat1, Lats2, Plekhg2, Kcnmb4, Arpc4, Anapc5, Pih1d1, Fam171a2, Trp53rkb,
Drp2, Ezh2, Pomt1, Slc15a4, C8g, Git2, Pcnx3, Ttc29, Mroh2a, Rab39a, Lypd10, Gpatch3, Mipol1, Cntn2, Mtnd2, Pcbp3, Susd1, Rbm3, Col24a1, Pcgf1, Plekhm2, Hfm1, Cnga3, Dolk, Or5w8,
Zc3h7a, Scrt1, Ston2, Rhbdf1, Cbs, Bsg, Or5k14, Fhl2, Ep400, Pkdcc, Ugt2a2, Ighg2c, Crybg3, Tmem63b, Wdr47, Gpbp1, Defb1, Mrtfa, Ldb1, Rb1cc1, Rgs12, Pcdh11x, Defb8, Tent5c, Ica1l,
Pate2, Pfkfb3, Iqgap3, Xrcc6, Ltbr, Mast4, Fkbpl, Dhx9, Ambn, Calb1, Asap3, Map2, Inpp5e, Gm42688, Igkv14-126, Brca1, Ylpm1, H4c1, Gpr107, Tgoln1, Kalrn, Npepps, Inpp5b, AU041133, Pnpt1,
Rasgrp2, Mus81, Ahctf1, Gnl3l, Slc4a5, Alas1, Tapt1, Or5w12, Kirrel3, Ly6e, Mapk3, H2-Aa, Msantd1, Homer1, Sec13, Xrcc3, Zfp839, Dntt, Rnd2, Epha7, Pcdhga1, Amn1, Fam117a, Krtap13-21, Defb47,
Stk11, Rbms1, Coro1c, Arap2, Or5d45, Dpysl3, Tigd3, Or14j7, Nxn, Lmbr1, Or8k21, Ssb, Pfdn4, Rasl11a, Fnd3c2, Oasl1, Cfap36, Or5p1, Aldh16a1, Aldh1l2, Arvcf, Lrrk2, Sycp2, Ang4, Zfp988,
Ndrg1, Sec31b, Tmem164, Galns, Gm10644, Zfp981, Nmrk2, Spon2, Vmn2r63, Rsbn1l, Cyp4a12a, Ppip5k2, Met, Uqcc1, Fmo4, Nr4a1, Sema4d, Dnajc13, Gm6020, Vav2, Hpcal4, Gc, Jph4, Gm10192, Kcnn1,
Rngtt, Tssk5, Trim7, Angptl7, Ildr1, Smarce1, Iqch, Rab37, Or4p18, Sfi1, Igha, Trrap, Nkain4, Kit, Or6c207, Gm49948, Prkci, Zfp429, Mindy1, Mylk3, Txndc11, Lrp8, Hmox1, Gm5600, Or4x11,
Asph, Tcaf3, Scamp1, Acad12, Rnf207, Gm11168, Ints3, Or2t43, Rhox2h, Phf21a, Mfn1, Scfd2, Sbf1, Ublcp1, Or9a2, Vps37d, Gm3604, Gucy1a1, Clec4n, Mtnd4l, Lamc2, Gal3st1, Fnip2, Rabgap1l, Zbtb17,
Patj, Nphp4, Ovgp1, Pdgfd, Maco1, Blvrb, Itga9, Pthlh, Ccdc86, Actrt1, Il24, Prickle2, Cog1, Nelfb, Lrrc1, Myo5a, Amz2, Vmn1r206, Diras2, Itgb1, Vsig10l, Mlip, Fbxw9, Tbc1d1, Lap3,
Gm20481, Prune1, Ubap1l, Tll2, Irf5, Mpo, Trpc4ap, Lhfpl6, Thrap3, Or4f53, Chd8, Pepd, Hipk4, Asf1b, Cfap410, Coil, Mcm10, Mtnd3, Tas2r140, Jam2, Lce1i, Xpnpep1, Stradb, Gpr15lg, Nlk,
Trim2, Ssxa1, Nol9, Lipn, Il6, Ap1ar, Mapk8ip1, Tnfsf10, Gtf2ird2, Ythdf1, Or6e1, Cers6, Cacna1f, Fndc8, Gapvd1, Sirpb1b, 6430548M08Rik, Tmtc2, Trip4, Qtrt2, Tmem198b, Meltf, Kel, Cystm1, Ppp2r2d,
Speer4c2, Nek8, Rcor3, Coq8b, Arhgef7, Usp46, Slc2a12, Gm10715, Rnf213, Stil, Dok7, Ubash3a, Sin3a, Klf3, Dctn1, Card6, Lsamp, Spata31e2, Gpat3, Ark2c, Spinkl, Zc3h11d, Arhgef17, Mtnd1, Polr1e,
Ssbp4, Abcg2, Dpp7, Gatd3a, Mast2, Galnt1, Dsn1, Or5k3, Arhgap15, Crocc, Krt90, Mybpc1, Tmem39a, Dph3, Cecr2, Iqce, Sertad2, Afdn, Kmt2e, Arhgef5, Micall2, Rpgrip1, Tpm1, Mylk, Tyw5,
Copa, Tdp1, Or8c11, Srms, Dlx2, Dusp5, Wnk1, Tnfaip8, Grin2a, Ggt1, Trappc2l, Defb45, Gtpbp2, Pdia3, Kdm1b, Scyl3, Gm10717, S100pbp, Egr1, Mark2, Cfap144, Lpl, Itfg2, Ghrhr, Map4k2,
Grm1, Ca4, Igkv6-32, Airim, Or4f47, Gar1, Zcchc17, Ddx51, Or2m13, Supt6, Mospd3, Rela, Sp140l2, Pwwp2a, Krtap13, Rpusd4, Cd101, Il20rb, Tcp11l2, Gm21738, Or1j20, Kcnj15, Trhr2, Cd200r3, Vmn1r28,
Tex55, Gm4894, Snw1, Dnase1, Or6c76, Nudt12, Entrep3, Ighv14-3, 4930555F03Rik, Vamp2, Ankfy1, Mast3, Or1d2, Dctn5, Pafah1b3, Slc43a2, Efcab6, Gm17535, Mbnl1, Cdk14, Acad10, Fam120c, R3hdm1, Scai, Ccdc88a,
Cstf2, Anapc2, Krtap4-24, Sgca, D7Ertd443e, Nat8, Brinp1, Hspg2, Pwwp3b, Nmrk1, Gm10720, Arc, Ppp2r5a, Saraf, Ifitm7, Pknox2, Or52n3, Alkbh3, Zfp217, Otud4, Phkb, P4ha2, Vil1, Dis3, Slit2,
Or8g52, Esrrg, Cxxc1, Myo1b, Kpnb1, Tbc1d31, Tprkb, Alg9, Sh3d19, Il36rn, Fgd1, Crb1, Trmt1, Entrep2, Kcnh6, Or5d39, Tha1, Zfp998, Gpx8, Vmn2r91, Tlcd1, Tmem185a, Eif2d, Itgad, Samsn1,
Abhd17a, Rnf13, Pcdh1, Egr3, Esp18, Mapk7, Tns1, Paxip1, Foxp2, Axdnd1, Hjurp, Lrrfip1, Ssbp1, Agrn, Bcl2a1b, Fam234a, Ostf1, Ugt1a1, Mycbp2, Add3, Ache, Amtn, Mroh5, Sned1, Fam227a,
Lamtor1, Acot1, Bcl2l12, Chst10, B4galt3, Fzd5, Mettl5, Renbp, Larp1b, Or1e21, Dux, Thoc6, Acsl3, Wipi1, Or6b2, Prom1, Naaa, Xpo6, Ank3, Sugp2, Ccdc177, Slc6a11, Or7e178, Edn3, Hsd17b8,
Gzmd, Arhgap1, Chd1l, Echdc3, Caprin1, Cspg4b, Chrm3, Cyp4b1, Deup1, Psma5, Tmem209, Irf3, C1qbp, Or11g24, Amn, Dkc1, Rad18, Acsf2, Ccdc183, Txnrd2, Zfp146, Ighv14-4, Aurka, Vmn1r202, Dlgap2,
Or6c8b, Gm10722, Gnb2, Or4f7, Adgrl4, Mtnd5, Or5ar1, Uap1l1, Pate13, Tmem178b, Mtnd4, Foxm1, Pcsk6, Lamb3, Ankrd13d, Scmh1, Zfpm1, Gm10800, Slc25a19, Mtus1, Atosb, Map3k14, Cdh23, Epb41, Ighv3-8,
Ifit1bl1, Cpeb1, Ribc1, Cirbp, Gpcpd1, Or5b117, Wwtr1, Slc29a1, Dmbx1, Or56a5, Ccny, Jakmip2, Slamf7, Slc25a45, Camta2, Smg5, Iffo1, Khk, Tbx3, Or7e168, Abhd10, Cic, Bche, Ighv1-67, Arpc3,
Plekhg5, Vmn1r46, Psmd11, Cep85, Mier2, Crispld2, Cep70, Pkd1l1, Ccdc150, Serpinb5, Trpm8, Pigm, Hycc2, Hmgxb4, Defb38, Slc45a4, Ghdc, Lepr, Pds5b, Or10al3, Zp2, Rab39b, Bmerb1, Smc1a, Nlrp3,
Or2av9, Usp16, Zeb1, Fam114a1, Iffo2, Astn1, Bdp1, Cby1, A1bg, Igsf5, Zfp408, Gm10718, Tbrg4, Esp34, Cep55, Cds1, Strit1, Sdr16c6, Ccdc39, Egr2, B3galt9, Fam184a, Por, Dock11, Grm8,
Pramel6, Tmem267, Myo10, Col17a1, Bloc1s1, V1ra8, Aadacl4, Serpinb9c, Zfp513, Slc11a1, Or8g18, Krtap19-3, Lsm7, Ccdc30, Slc35a4, Ccdc24, Crisp2, Sorbs2, Nphp3, Elobl, Lyar, Or5p58, Arhgef19, Rasa1, Slc4a8,
Rbpj, Crlf1, Per1, Bud31, Adck2, Dock10, Taar5, Cped1, Tpmt, Mrgpra6, Arhgef2, Rhpn1, Magea4, Cops8, Pttg1ip, Vmn2r104, Dgkz, Pus10, Or10al6, Grin2b, Robo2, Gucy2e, Adh6a, Or10ak16, Pcdhgb2,
Calcoco1, Frmd5, Ripk2, Cntn4, Lyl1, Emid1, Sf3a2, Dlgap5, Glcci1, Crtc3, Amfr, Ttn, Kremen1, Ear14, Mcoln1, Or51f5, Ndrg3, Eef1a2, Pramel24, Tpsb2, Uevld, Nfs1, Septin6, Kif17, Mtmr2,
Hapln4, Uap1, Ccl17, Ecrg4, Grcc10, Mtnd6, Or4f14, Gfra4, Krtap20-23
